Gene set: water channel activity (GO:0015250)
Species: Caenorhabditis elegans
Database: WormEnrichr library GO Molecular Function AutoRIF Predicted zscore
Set type: genes predicted for the term from their co-expression with genes already linked to it

Genes (200):
R148.3 nkb-3 kcc-1 sec-16A.1 glt-1 hsp-110 act-5 T04A8.7 asp-3 mccc-1 rps-11 col-160 W03F9.1 larp-1 nep-17 dlst-1 C23H3.2 hrg-11.3 rps-6 nkb-1 K02F3.2 skpo-3 csq-1 rme-1 hpo-34
mdh-1 imph-1 sec-23 gpdh-3 vha-5 phb-1 acs-5 aco-2 tkt-1 cct-8 unc-23 eif-3.I men-1 nep-22 ctps-1 Y39A1A.22 acl-7 asp-2 gyf-1 vgln-1 elo-3 vha-12 ears-1 Y37D8A.2 ifc-2
azin-1 abcf-3 rps-4 C18B2.5 pod-2 ipgm-1 tufm-1 ogdh-1 kdin-1 rpl-19 copb-2 Y69A2AR.18 C05D12.3 tsn-1 unc-116 lev-11 hxk-2 mma-1 rhr-1 gta-1 ttll-12 tyr-1 abce-1 mca-3 pyc-1
nhr-27 eat-6 pgm-1 itx-1 kat-1 gdh-1 Y32F6A.4 bcf-1 tpi-1 gtl-1 hpo-29 nuo-5 rpl-9 pld-1 vha-11 kola-5 ltah-1.2 vha-6 Y41D4A.4 ctsa-2 rpl-15 unc-11 gyg-1 cct-7 eelo-2
B0303.11 rpl-7 rack-1 rpl-13A Y37E3.17 AC3.5 rpl-6 scpl-1 rpl-8 osm-11 cept-1 ampd-1 tat-5 rpl-4 cars-1 lec-1 hum-1 skn-1 chc-1 klf-1 epg-3 rps-18 alh-6 dnpp-1 ctsa-3.1
egl-4 mars-1 ech-5 asp-6 rpl-18 rpl-24 zig-11 mdh-2 let-630 trak-1 akap-1 pitr-1 spl-1 copg-1 atp-1 cct-6 spin-1 agef-1 rde-12 rps-3 haao-1 hsp-90 clh-1 tars-1 gsy-1
tnt-2 asp-5 hipr-1 fkb-6 Y38E10A.22 bcat-1 hsp-60 ivd-1 catp-7 copa-1 pgm-2 gck-3 tsg-101 dnj-13 pph-5 spg-7 rps-7 Y16B4A.2 cpna-1 clu-1 atn-1 rpl-5 mrps-30 ptpn-22 hrg-11.2
hsp-6 copb-1 alh-8 cct-3 R09H10.5 pept-1 cdap-2 rps-3A ola-1 atad-3 mct-3 wars-1 pqn-22 ifb-1 irg-7 rpl-13 nrfl-1 eef-2 cra-1 dlat-1 C32F10.8 aqp-7 rabx-5 sec-24.1 F46H5.7
